Neuroblast
Homo sapiens, Enrichr library Jensen TISSUES

Set type: genes or proteins expressed in a tissue or cell type
Resource: http://tissues.jensenlab.org/

Genes (48):
PHOX2B, SYP, MAP1B, GFAP, STAU1, CHL1, NTRK1, CALB1, NOTCH1, CNTN6, RELN, CDH4, NTRK3, ISL1, NTF3, ENO2, GNS, NTRK2, ASCL1, RBFOX3, TGFBR3L, BDNF, CCDC88A, DCX, ELAVL4,
NEUROG2, NGF, BHLHE23, MYCN, PAFAH1B1, LGALS4, NUMB, NEUROD1, TUBB3, ZW10, TH, NUMBL, MAP2, NCAM1, ELAVL2, PAX6, SP8, PARD3, DLX2, NES, SOX2, CALB2, OLIG2
